Transcription factor: Rela (Rela proto-oncogene, NFKB subunit) (part 3 of 4)
Species: Mus musculus
Database: TFLink, small- and large-scale evidence

Targets, continued:
Mif4gd, Miga1, Miga2, Miip, Mill1, Mill2, Milr1, Mims1, Mims2, Minar1, Mindy1, Mindy2, Mindy3, Mindy4, Mink1, Minpp1, Mios, Mipep, Mipol1, Mis12, Mis18a, Mis18bp1, Misfa, Misp3, Mitd1,
Mitf, Mix23, Mki67, Mkks, Mkln1, Mknk1, Mknk2, Mkrn1, Mkrn2, Mkrn3, Mks1, Mkx, Mlana, Mlec, Mlf1, Mlf2, Mlh1, Mlh3, Mlkl, Mllt1, Mllt10, Mllt11, Mllt3, Mllt6, Mlst8,
Mlx, Mlxip, Mlxipl, Mlycd, Mmaa, Mmab, Mmachc, Mmadhc, Mmd, Mmel1, Mmgt1, Mmgt2, Mmp10, Mmp11, Mmp12, Mmp13, Mmp14, Mmp17, Mmp19, Mmp1a, Mmp1b, Mmp23, Mmp25, Mmp27, Mmp28,
Mmp3, Mmp7, Mmp8, Mmp9, Mms19, Mms22l, Mmut, Mnat1, Mnd1, Mndal, Mnmip1, Mns1, Mnt, Moap1, Mob1a, Mob1b, Mob2, Mob3a, Mob3b, Mob3c, Mob4, Mocos, Mocs1, Mocs2, Mocs3,
Mogat1, Mogat2, Mogs, Mok, Mon1a, Mon1b, Mon2, Morc2a, Morc3, Morc4, Morf4l1, Morf4l2, Morn1, Morn2, Morn3, Morn4, Morn5, Mosmo, Mospd1, Mospd2, Mospd3, Mov10, Mpc1, Mpc2, Mpdu1,
Mpdz, Mpeg1, Mpg, Mphosph10, Mphosph6, Mphosph8, Mphosph9, Mpi, Mplkip, Mpnd, Mpo, Mpp1, Mpp2, Mpp3, Mpp7, Mppe1, Mpped1, Mprip, Mpst, Mpv17, Mpv17l, Mpv17l2, Mpz, Mpzl1, Mpzl2,
Mpzl3, Mr1, Mrap, Mras, Mrc1, Mre11a, Mreg, Mrfap1, Mrgbp, Mrgpre, Mrgprx2, Mri1, Mrm1, Mrm2, Mrm3, Mrnip, Mro, Mroh1, Mroh2a, Mroh6, Mroh8, Mrpl1, Mrpl10, Mrpl11, Mrpl12,
Mrpl13, Mrpl14, Mrpl15, Mrpl16, Mrpl17, Mrpl18, Mrpl19, Mrpl2, Mrpl20, Mrpl21, Mrpl22, Mrpl23, Mrpl24, Mrpl27, Mrpl28, Mrpl3, Mrpl30, Mrpl32, Mrpl33, Mrpl34, Mrpl35, Mrpl36, Mrpl37, Mrpl38, Mrpl39,
Mrpl40, Mrpl41, Mrpl42, Mrpl43, Mrpl44, Mrpl45, Mrpl46, Mrpl47, Mrpl48, Mrpl49, Mrpl50, Mrpl51, Mrpl52, Mrpl53, Mrpl54, Mrpl55, Mrpl57, Mrpl58, Mrpl9, Mrps10, Mrps11, Mrps12, Mrps14, Mrps15, Mrps16,
Mrps17, Mrps18a, Mrps18b, Mrps18c, Mrps2, Mrps21, Mrps22, Mrps23, Mrps24, Mrps25, Mrps26, Mrps27, Mrps28, Mrps30, Mrps31, Mrps33, Mrps34, Mrps35, Mrps5, Mrps6, Mrps7, Mrps9, Mrrf, Mrs2, Mrtfa,
Mrtfb, Mrto4, Ms4a1, Ms4a10, Ms4a12, Ms4a14, Ms4a18, Ms4a19, Ms4a3, Ms4a4a, Ms4a4b, Ms4a4c, Ms4a6b, Ms4a6c, Ms4a6d, Ms4a7, Ms4a8a, Msantd1, Msantd2, Msantd3, Msgn1, Msh2, Msh3, Msh4, Msh5,
Msh6, Msi1, Msi2, Msl1, Msl2, Msl3, Msl3l2, Msmb, Msmo1, Msn, Msr1, Msrb1, Msrb2, Msto1, Msx3, Mt-Cyb, Mt1, Mt2, Mt4, Mta1, Mta2, Mta3, Mtap, Mtarc1, Mtarc2,
Mtbp, Mtch1, Mtch2, Mtcl1, Mtcl2, Mtco1, Mtco2, Mtcp1, Mtdh, Mterf1a, Mterf1b, Mterf2, Mterf3, Mterf4, Mtf1, Mtf2, Mtfmt, Mtfp1, Mtfr1, Mtfr1l, Mtfr2, Mtg1, Mtg2, Mthfd1, Mthfd1l,
Mthfd2, Mthfd2l, Mthfr, Mthfs, Mthfsd, Mthfsl, Mtif2, Mtif3, Mtln, Mtm1, Mtmr1, Mtmr10, Mtmr11, Mtmr12, Mtmr14, Mtmr2, Mtmr3, Mtmr4, Mtmr6, Mtmr7, Mtmr9, Mtnap1, Mtnd1, Mtnd2, Mtnd3,
Mtnd4, Mtnd4l, Mtnd5, Mtnd6, Mto1, Mtor, Mtpap, Mtpn, Mtr, Mtres1, Mtrex, Mtrf1, Mtrf1l, Mtrr, Mtss1, Mttp, Mturn, Mtus1, Mtus2, Mtx1, Mtx2, Mtx3, Muc1, Muc13, Muc17,
Mug1, Mul1, Mup21, Mup3, Mus81, Musk, Mutyh, Mvb12a, Mvb12b, Mvd, Mvk, Mvp, Mx1, Mx2, Mxd1, Mxd3, Mxd4, Mxi1, Mxra7, Mxra8, Myadm, Myadml2, Myb, Mybbp1a, Mybl2,
Mybpc1, Mybpc2, Mybphl, Myc, Mycbp, Mycbp2, Mycl, Mycn, Myd88, Mydgf, Myef2, Myg1, Myh10, Myh7, Myh9, Myl12a, Myl12b, Myl2, Myl4, Myl6, Myl6b, Mylip, Mylk, Mylk3, Mylpf,
Mynn, Myo10, Myo18a, Myo18b, Myo19, Myo1b, Myo1c, Myo1d, Myo1e, Myo1f, Myo1g, Myo1h, Myo5a, Myo5b, Myo6, Myo7a, Myo9a, Myo9b, Myof, Myorg, Mypop, Myrf, Mysm1, Myzap, Mzf1,
Mzt1, Mzt2, N4bp1, N4bp2, N4bp2l1, N4bp2l2, N4bp3, Naa10, Naa12, Naa15, Naa16, Naa20, Naa25, Naa30, Naa35, Naa38, Naa40, Naa50, Naa60, Naa80, Naaa, Nab1, Nab2, Nabp1, Nabp2,
Naca, Nacc1, Nacc2, Nadk, Nadk2, Nadsyn1, Nae1, Naf1, Naga, Nagk, Naglu, Nagpa, Nags, Naif1, Naip2, Naip5, Naip6, Nalcn, Nampt, Nanos1, Nanos2, Nanp, Nans, Nap1l1, Nap1l2,
Nap1l4, Nap1l5, Napa, Napb, Napepld, Napg, Naprt, Napsa, Narf, Nars1, Nars2, Nasp, Nat10, Nat14, Nat2, Nat8f1, Nat8f4, Nat9, Natd1, Nav1, Nav2, Nav3, Naxd, Naxe, Nbas,
Nbdy, Nbea, Nbeal1, Nbeal2, Nbn, Nbr1, Ncald, Ncam1, Ncam2, Ncapd2, Ncapg, Ncapg2, Ncaph, Ncaph2, Ncbp1, Ncbp2, Ncbp2as2, Ncbp3, Nccrp1, Ncdn, Nceh1, Ncf1, Ncf2, Ncf4, Nck1,
Nck2, Nckap1, Nckap1l, Nckap5l, Nckipsd, Ncln, Ncoa1, Ncoa2, Ncoa4, Ncoa5, Ncoa6, Ncoa7, Ncor2, Ncs1, Ncstn, Ndc1, Ndc80, Nde1, Ndel1, Ndfip1, Ndfip2, Ndnf, Ndor1, Ndrg1, Ndrg2,
Ndrg3, Ndrg4, Ndufa1, Ndufa10, Ndufa11, Ndufa12, Ndufa13, Ndufa2, Ndufa3, Ndufa5, Ndufa6, Ndufa7, Ndufa8, Ndufa9, Ndufab1, Ndufaf1, Ndufaf2, Ndufaf3, Ndufaf4, Ndufaf5, Ndufaf6, Ndufaf7, Ndufaf8, Ndufb10, Ndufb11,
Ndufb2, Ndufb3, Ndufb4, Ndufb5, Ndufb6, Ndufb7, Ndufb8, Ndufb9, Ndufc1, Ndufc2, Ndufs1, Ndufs2, Ndufs3, Ndufs4, Ndufs5, Ndufs6, Ndufs7, Ndufs8, Ndufv1, Ndufv2, Ndufv3, Neb, Nebl, Necab1, Necab2,
Necap1, Necap2, Nectin1, Nectin2, Nectin3, Nectin4, Nedd1, Nedd4, Nedd4l, Nedd8, Nedd9, Neil1, Neil2, Neil3, Nek1, Nek10, Nek11, Nek2, Nek3, Nek4, Nek6, Nek7, Nek8, Nek9, Nelfa,
Nelfb, Nelfcd, Nelfe, Nell1, Nemf, Nemp1, Nemp2, Nes, Net1, Neto2, Neu1, Neu2, Neu3, Neurl1a, Neurl1b, Neurl2, Neurl3, Neurl4, Neurog3, Nexn, Nf1, Nf2, Nfam1, Nfat5, Nfatc2,
Nfatc2ip, Nfatc3, Nfatc4, Nfe2l1, Nfe2l2, Nfia, Nfib, Nfic, Nfil3, Nfix, Nfkb1, Nfkb2, Nfkbia, Nfkbib, Nfkbid, Nfkbie, Nfkbil1, Nfkbiz, Nfrkb, Nfs1, Nfu1, Nfx1, Nfxl1, Nfya, Nfyb,
Nfyc, Ngb, Ngdn, Ngef, Ngly1, Ngrn, Nhej1, Nherf1, Nherf2, Nhlrc1, Nhlrc2, Nhlrc3, Nhp2, Nhsl1, Nhsl2, Niban1, Niban2, Niban3, Nicn1, Nicol1, Nid2, Nif3l1, Nifk, Nim1k, Nin,
Ninj1, Ninj2, Ninl, Nip7, Nipa2, Nipal1, Nipal3, Nipal4, Nipbl, Nipsnap1, Nipsnap2, Nipsnap3b, Nisch, Nit1, Nit2, Nkain1, Nkain3, Nkap, Nkapd1, Nkapl, Nkd1, Nkd2, Nkg7, Nkiras1, Nkiras2,
Nkrf, Nktr, Nkx1-1, Nkx1-2, Nkx2-4, Nkx3-2, Nle1, Nlgn2, Nlk, Nln, Nlrc4, Nlrc5, Nlrp10, Nlrp12, Nlrp1a, Nlrp1b, Nlrp3, Nlrx1, Nmb, Nmbr, Nmd3, Nme1, Nme2, Nme3, Nme4,
Nme5, Nme6, Nme7, Nme8, Nmi, Nmnat1, Nmnat2, Nmnat3, Nmral1, Nmrk1, Nmrk2, Nmt1, Nmt2, Nnat, Nnmt, Nnt, Noa1, Noazfp, Nob1, Noc2l, Noc3l, Noc4l, Noct, Nod1, Nod2,
Nol10, Nol11, Nol12, Nol3, Nol4, Nol4l, Nol6, Nol7, Nol8, Nol9, Nolc1, Nom1, Nomo1, Nono, Nop10, Nop14, Nop16, Nop2, Nop53, Nop56, Nop58, Nop9, Nopchap1, Nos1ap, Nos2,
Nosip, Nostrin, Notch1, Notch4, Notum, Nox1, Nox4, Noxa1, Noxo1, Npas2, Npat, Npb, Npc1, Npc2, Npcd, Npdc1, Npepl1, Npepps, Npff, Nphp1, Nphp3, Nphp4, Npl, Nploc4, Npm1,
Npm3, Nppb, Npr1, Nprl2, Nprl3, Nptn, Nptx1, Nptxr, Npy, Nqo1, Nqo2, Nr0b2, Nr1d1, Nr1d2, Nr1h2, Nr1h3, Nr1h4, Nr1h5, Nr1i2, Nr2c1, Nr2c2, Nr2c2ap, Nr2e1, Nr2f1, Nr2f2,
Nr2f6, Nr3c2, Nr4a1, Nr4a2, Nr4a3, Nr5a2, Nr6a1, Nradd, Nrarp, Nras, Nrbf2, Nrbp1, Nrcam, Nrdc, Nrde2, Nrep, Nrf1, Nrg1, Nrg2, Nrg4, Nrip1, Nrip3, Nrm, Nrn1, Nrp1,
Nrp2, Nrros, Nrtn, Nrxn1, Nrxn2, Nsa2, Nsd1, Nsd2, Nsd3, Nsdhl, Nsf, Nsfl1c, Nsg1, Nsg2, Nsl1, Nsmaf, Nsmce1, Nsmce2, Nsmce3, Nsmce4a, Nsmf, Nsrp1, Nsun2, Nsun3, Nsun4,
Nsun5, Nsun6, Nsun7, Nt5c, Nt5c1a, Nt5c1b, Nt5c2, Nt5c3, Nt5c3b, Nt5dc1, Nt5dc3, Nt5e, Nt5m, Ntan1, Ntaq1, Nthl1, Ntmt1, Ntn1, Ntn3, Ntn4, Ntng2, Ntpcr, Ntrk1, Nuak1, Nuak2,
Nub1, Nubp1, Nubp2, Nubpl, Nucb1, Nucb2, Nucks1, Nucleolin, Nudc, Nudcd1, Nudcd2, Nudcd3, Nudt1, Nudt12, Nudt13, Nudt14, Nudt16, Nudt16l1, Nudt17, Nudt18, Nudt19, Nudt2, Nudt21, Nudt22, Nudt3,
Nudt4, Nudt5, Nudt6, Nudt7, Nudt8, Nudt9, Nuf2, Nufip1, Nufip2, Nuggc, Numa1, Numb, Numbl, Nup107, Nup133, Nup153, Nup155, Nup160, Nup188, Nup205, Nup210, Nup214, Nup35, Nup37, Nup42,
Nup43, Nup50, Nup54, Nup58, Nup85, Nup88, Nup93, Nupr1, Nupr2, Nus1, Nusap1, Nutf2, Nutm1, Nvl, Nwd1, Nxf1, Nxn, Nxnl2, Nxpe3, Nxpe5, Nxph1, Nxph2, Nxph3, Nxt1, Nxt2,
Nyap1, Nynrin, Nyx, Oacyl, Oaf, Oard1, Oas1a, Oas1b, Oas1c, Oas1g, Oas2, Oas3, Oasl1, Oasl2, Oat, Oaz1, Oaz2, Oaz3, Obi1, Obsl1, Ocel1, Ociad1, Ocln, Ocrl, Ocstamp,
Odad1, Odad3, Odad4, Odc1, Odf2, Odf2l, Odr4, Ofd1, Oga, Ogdh, Ogdhl, Ogfod1, Ogfod2, Ogfod3, Ogfr, Ogfrl1, Ogg1, Ogt, Oip5, Oit3, Ola1, Olfm1, Olfm3, Olfm4, Olfml2b,
Olfml3, Olig1, Olr1, Oma1, Omd, Onecut1, Onecut2, Opa1, Opa3, Ophn1, Oplah, Opn3, Oprd1, Optn, Or10a48, Or10aa1, Or10aa3, Or10d5j, Or10g1b, Or10g3, Or10v9, Or10z1, Or11h4b, Or11i1, Or1e21,
Or1e23, Or1e34, Or1r1, Or1x2, Or2aa1, Or2ag2b, Or2b11, Or2d3, Or2h2b, Or2h2c, Or2n1c, Or2r11, Or2r3, Or2t6, Or2v2, Or2w6, Or4a79, Or4c123, Or4d6, Or4f4b, Or4m1, Or4n5, Or51a10, Or51e2, Or51r1,
Or52ae9, Or52b3, Or52b4, Or52d3, Or52e18, Or52n4, Or52r1, Or52s6, Or5a3, Or5ak20, Or5aq6, Or5b98, Or5d37, Or5g29, Or5k8, Or5m5, Or5p50, Or5p51, Or5p62, Or5p70, Or5v1, Or6ae1, Or6b13, Or6c3, Or6c65,
Or6k2, Or6k4, Or6s1, Or7e174, Or7g16, Or7g27, Or8g37, Or8h8, Or9a4, Or9a7, Orai1, Orai2, Orai3, Orc1, Orc2, Orc3, Orc4, Orc5, Orc6, Orm1, Orm2, Ormdl1, Ormdl2, Ormdl3, Os9,
Osbp, Osbp2, Osbpl10, Osbpl11, Osbpl1a, Osbpl2, Osbpl3, Osbpl5, Osbpl6, Osbpl7, Osbpl8, Osbpl9, Oscar, Oscp1, Oser1, Osgep, Osgepl1, Osgin1, Osgin2, Osm, Osmr, Osr2, Ost4, Ostc, Ostf1,
Ostm1, Otc, Otop2, Otos, Otp, Otub1, Otub2, Otud1, Otud3, Otud4, Otud5, Otud6b, Otud7a, Otud7b, Otulin, Otulinl, Otx1, Ovca2, Ovol1, Oxa1l, Oxct1, Oxld1, Oxnad1, Oxr1, Oxsm,
Oxsr1, P2rx1, P2rx3, P2rx4, P2rx5, P2rx6, P2rx7, P2ry1, P2ry10b, P2ry12, P2ry13, P2ry14, P2ry2, P2ry6, P3h1, P3h3, P4ha1, P4ha2, P4ha3, P4hb, P4htm, Pa2g4, Pabir1, Pabir2, Pabpc1,
Pabpc1l, Pabpc2, Pabpc4, Pabpn1, Pabpn1l, Pacc1, Pacrg, Pacrgl, Pacs1, Pacs2, Pacsin1, Pacsin2, Padi1, Padi2, Paf1, Pafah1b1, Pafah1b2, Pafah1b3, Pafah2, Pag1, Pagr1a, Pagr1b, Pah, Paics, Paip1,
Paip2, Paip2b, Pak1, Pak1ip1, Pak2, Pak4, Pak6, Pakap, Palb2, Pald1, Palld, Palm, Palm3, Pals1, Pals2, Pam, Pam16, Pan2, Pan3, Pank1, Pank2, Pank3, Pank4, Panx1, Panx3,
Paox, Papln, Papola, Papolg, Pappa2, Papss1, Paqr3, Paqr4, Paqr5, Paqr7, Paqr8, Paqr9, Pard3, Pard3b, Pard6a, Pard6b, Pard6g, Parg, Park7, Parl, Parn, Parp10, Parp11, Parp12, Parp14,
Parp16, Parp2, Parp3, Parp4, Parp6, Parp8, Parp9, Parpbp, Pars2, Parva, Parvb, Parvg, Pask, Pate2, Patj, Patl1, Patz1, Pawr, Pax4, Pax5, Pax6, Pax9, Paxbp1, Paxip1, Paxx,
Pbdc1, Pbk, Pbld1, Pbld2, Pbrm1, Pbx1, Pbx2, Pbx3, Pbx4, Pbxip1, Pcbd1, Pcbd2, Pcbp1, Pcbp2, Pcbp3, Pcbp4, Pcca, Pccb, Pcdh1, Pcdh15, Pcdh17, Pcdh19, Pcdh7, Pcdh9, Pcdhac1,
Pcdhb18, Pcdhb19, Pcdhga12, Pcdhga3, Pcdhgb5, Pcdhgb7, Pcdhgc3, Pcdhgc4, Pcdhgc5, Pced1a, Pcf11, Pcgf1, Pcgf2, Pcgf3, Pcgf5, Pcgf6, Pcid2, Pcif1, Pck1, Pck2, Pclaf, Pclo, Pcm1, Pcmt1, Pcmtd1,
Pcmtd2, Pcna, Pcnp, Pcnt, Pcnx1, Pcnx2, Pcnx3, Pcnx4, Pcp4l1, Pcsk4, Pcsk7, Pctp, Pcx, Pcyox1, Pcyox1l, Pcyt1a, Pcyt2, Pdap1, Pdcd1, Pdcd10, Pdcd11, Pdcd1lg2, Pdcd2, Pdcd2l, Pdcd4,
Pdcd5, Pdcd6, Pdcd6ip, Pdcd7, Pdcl, Pdcl3, Pde10a, Pde11a, Pde12, Pde1a, Pde1b, Pde1c, Pde3b, Pde4a, Pde4b, Pde4c, Pde4d, Pde4dip, Pde5a, Pde6d, Pde6g, Pde6h, Pde7a, Pde7b, Pde8a,
Pde8b, Pde9a, Pdf, Pdgfa, Pdgfb, Pdgfc, Pdgfra, Pdgfrb, Pdgfrl, Pdha1, Pdhb, Pdhx, Pdia3, Pdia4, Pdia5, Pdia6, Pdik1l, Pdk1, Pdk2, Pdk3, Pdk4, Pdlim1, Pdlim2, Pdlim4, Pdlim5,
Pdlim7, Pdp1, Pdp2, Pdpk1, Pdpr, Pdrg1, Pds5a, Pds5b, Pdss1, Pdss2, Pdxdc1, Pdxk, Pdxp, Pdyn, Pdzd11, Pdzd2, Pdzd4, Pdzd7, Pdzd8, Pdzd9, Pdzk1, Pdzk1ip1, Pea15a, Peak1, Pear1,
Pebp1, Pecam1, Pecr, Peds1, Pef1, Peg10, Peg12, Peli1, Peli2, Peli3, Pelo, Pelp1, Pemt, Penk, Pepd, Pepf, Per1, Per2, Per3, Perp, Pes1, Pet100, Pet117, Pex1, Pex10,
Pex11a, Pex11b, Pex11g, Pex12, Pex13, Pex14, Pex16, Pex19, Pex26, Pex3, Pex5, Pex6, Pex7, Pf4, Pfas, Pfdn1, Pfdn2, Pfdn4, Pfdn5, Pfdn6, Pfkfb1, Pfkfb2, Pfkfb3, Pfkfb4, Pfkl,
Pfkm, Pfkp, Pfn1, Pfn2, Pfn4, Pfpl, Pgam1, Pgam2, Pgam5, Pgap1, Pgap2, Pgap3, Pgap6, Pgbd1, Pgbd5, Pgd, Pgf, Pgghg, Pggt1b, Pgk1, Pgls, Pglyrp1, Pglyrp2, Pglyrp3, Pgm1,
Pgm2, Pgm2l1, Pgm3, Pgp, Pgpep1, Pgpep1l, Pgrmc1, Pgrmc2, Pgs1, Phactr1, Phactr2, Phactr3, Phactr4, Phax, Phb1, Phb2, Phc2, Phc3, Pheta1, Pheta2, Phex, Phf1, Phf10, Phf11, Phf11a,
Phf11b, Phf12, Phf13, Phf14, Phf19, Phf2, Phf20, Phf20l1, Phf21a, Phf21b, Phf23, Phf24, Phf3, Phf5a, Phf6, Phf7, Phf8, Phgdh, Phgr1, Phip, Phka1, Phka2, Phkb, Phkg1, Phkg2,
Phlda1, Phlda2, Phlda3, Phldb1, Phldb2, Phldb3, Phlpp1, Phlpp2, Phospho1, Phospho2, Phox2a, Phpt1, Phrf1, Phtf1, Phtf2, Phxr2, Phxr4, Phyh, Phyhd1, Phykpl, Pi16, Pi4k2a, Pi4k2b, Pi4ka, Pi4kb,
Pianp, Pias1, Pias2, Pias3, Pias4, Picalm, Pick1, Pid1, Pidd1, Pierce2, Piezo1, Piezo2, Pif1, Piga, Pigb, Pigc, Pigf, Pigg, Pigh, Pigk, Pigl, Pigm, Pign, Pigo, Pigp,
Pigq, Pigr, Pigs, Pigt, Pigu, Pigv, Pigw, Pigx, Pigyl, Pigz, Pih1d1, Pih1d2, Pik3ap1, Pik3c2a, Pik3c2b, Pik3c3, Pik3ca, Pik3cb, Pik3cd, Pik3cg, Pik3ip1, Pik3r1, Pik3r2, Pik3r3, Pik3r4,
Pik3r5, Pik3r6, Pikfyve, Pilra, Pilrb1, Pilrb2, Pim2, Pim3, Pimreg, Pin1, Pin1rt1, Pin4, Pink1, Pinlyp, Pinx1, Pip4k2a, Pip4k2b, Pip4k2c, Pip4p1, Pip4p2, Pip5k1a, Pip5k1b, Pip5k1c, Pip5kl1, Pipox,
Pir, Pira13, Pirb, Pisd, Pithd1, Pitpna, Pitpnb, Pitpnc1, Pitpnm1, Pitpnm2, Pitpnm3, Pitrm1, Pitx2, Pitx3, Piwil4, Pja1, Pja2, Pjvk, Pkd1, Pkd2, Pkd2l2, Pkdcc, Pkhd1, Pkia, Pkib,
Pkig, Pklr, Pkm, Pkmyt1, Pkn1, Pkn2, Pkn3, Pknox1, Pkp2, Pkp3, Pkp4, Pla1a, Pla2g10, Pla2g12a, Pla2g12b, Pla2g15, Pla2g1b, Pla2g2c, Pla2g2e, Pla2g3, Pla2g4a, Pla2g4b, Pla2g4f, Pla2g5, Pla2g6,
Pla2g7, Pla2r1, Plaa, Plaat3, Plaat5, Plac1, Plag1, Plagl1, Plagl2, Plat, Plau, Plaur, Plbd1, Plbd2, Plcb1, Plcb2, Plcb3, Plcb4, Plcd1, Plcd3, Plce1, Plcg1, Plcg2, Plch2, Plcl1,
Plcl2, Plcxd2, Pld1, Pld2, Pld3, Pld4, Pld6, Plec, Plek, Plek2, Plekha1, Plekha2, Plekha3, Plekha4, Plekha5, Plekha6, Plekha7, Plekha8, Plekhb1, Plekhb2, Plekhf1, Plekhf2, Plekhg1, Plekhg2, Plekhg3,
Plekhg4, Plekhg5, Plekhg6, Plekhh1, Plekhh2, Plekhh3, Plekhj1, Plekhm1, Plekhm2, Plekhm3, Plekho1, Plekho2, Plet1, Plg, Plgrkt, Plin1, Plin2, Plin3, Plin5, Plk1, Plk2, Plk3, Plk4, Pllp, Pln,
Plod1, Plod2, Plod3, Plp2, Plpbp, Plpp1, Plpp2, Plpp3, Plpp5, Plpp6, Plpp7, Plppr2, Plppr3, Plrg1, Pls1, Pls3, Plscr1, Plscr2, Plscr3, Plscr4, Pltp, Plxdc1, Plxdc2, Plxna1, Plxna2,
Plxna3, Plxna4, Plxnb1, Plxnb2, Plxnb3, Plxnc1, Plxnd1, Pm20d1, Pmaip1, Pmel, Pmepa1, Pmf1, Pml, Pmm1, Pmm2, Pmp2, Pmp22, Pmpca, Pmpcb, Pms1, Pms2, Pmvk, Pnck, Pnisr, Pnkd,
Pnkp, Pnma1, Pnn, Pno1, Pnp, Pnp2, Pnpla2, Pnpla3, Pnpla6, Pnpla7, Pnpla8, Pnpo, Pnpt1, Pnrc1, Pnrc2, Poc1a, Poc1b, Poc5, Podn, Podnl1, Podxl, Podxl2, Pofut1, Pofut2, Pofut4,
Pogk, Poglut1, Poglut2, Poglut3, Pogz, Pola1, Pola2, Polb, Pold1, Pold2, Pold3, Pold4, Poldip2, Poldip3, Pole, Pole2, Pole3, Pole4, Polg, Polg2, Polh, Poli, Polk, Poll, Polm,
Poln, Polq, Polr1a, Polr1b, Polr1c, Polr1d, Polr1e, Polr1f, Polr1g, Polr1h, Polr1has, Polr2a, Polr2b, Polr2c, Polr2d, Polr2e, Polr2f, Polr2g, Polr2h, Polr2i, Polr2j, Polr2k, Polr2l, Polr2m, Polr3a,
Polr3b, Polr3c, Polr3d, Polr3e, Polr3f, Polr3g, Polr3gl, Polr3h, Polr3k, Polrmt, Pom121, Pom121l2, Pomgnt1, Pomgnt2, Pomk, Pomp, Pomt1, Pomt2, Pon2, Pon3, Pop1, Pop4, Pop5, Pop7, Popdc1,
Popdc2, Por, Porcn, Postn, Pot1a, Pot1b, Pou2af3, Pou2f1, Pou2f2, Pou4f1, Pou6f1, Pou6f2, Ppa1, Ppa2, Ppan, Ppara, Ppard, Ppargc1b, Ppat, Ppcdc, Ppcs, Ppdpf, Ppef2, Ppfia1, Ppfia3,
Ppfia4, Ppfibp1, Ppfibp2, Pphln1, Ppia, Ppib, Ppic, Ppid, Ppie, Ppif, Ppig, Ppih, Ppil1, Ppil2, Ppil3, Ppil4, Ppil6, Ppip5k1, Ppip5k2, Ppm1a, Ppm1b, Ppm1d, Ppm1e, Ppm1f, Ppm1g,
Ppm1h, Ppm1j, Ppm1k, Ppm1l, Ppm1m, Ppm1n, Ppme1, Ppox, Ppp1ca, Ppp1cb, Ppp1cc, Ppp1r10, Ppp1r11, Ppp1r12a, Ppp1r12b, Ppp1r12c, Ppp1r13b, Ppp1r13l, Ppp1r14a, Ppp1r14b, Ppp1r15a, Ppp1r15b, Ppp1r16a, Ppp1r16b, Ppp1r18,
Ppp1r1c, Ppp1r2, Ppp1r21, Ppp1r26, Ppp1r35, Ppp1r37, Ppp1r3b, Ppp1r3c, Ppp1r3d, Ppp1r3e, Ppp1r3f, Ppp1r3g, Ppp1r42, Ppp1r7, Ppp1r8, Ppp1r9a, Ppp1r9b, Ppp2ca, Ppp2cb, Ppp2r1a, Ppp2r1b, Ppp2r2a, Ppp2r2d, Ppp2r3a, Ppp2r3c,
Ppp2r3d, Ppp2r5a, Ppp2r5b, Ppp2r5c, Ppp2r5d, Ppp2r5e, Ppp3ca, Ppp3cb, Ppp3cc, Ppp3r1, Ppp4c, Ppp4r1, Ppp4r2, Ppp4r3a, Ppp4r3b, Ppp4r4, Ppp5c, Ppp6c, Ppp6r1, Ppp6r3, Pprc1, Ppt1, Ppt2, Pptc7, Ppwd1,
Pqbp1, Pradc1, Praf2, Prag1, Pram1, Pramel12, Pramel6, Prc1, Prcc, Prcp, Prdm1, Prdm10, Prdm11, Prdm14, Prdm15, Prdm16, Prdm2, Prdm4, Prdm6, Prdm9, Prdx1, Prdx2, Prdx3, Prdx4, Prdx5,
Prdx6, Preb, Prelid1, Prelid2, Prelid3a, Prelid3b, Prep, Prepl, Prex1, Prex2, Prf1, Prg4, Prickle1, Prickle2, Prickle3, Prickle4, Prim1, Prim2, Primpol, Prkaa1, Prkaa2, Prkab1, Prkab2, Prkaca, Prkacb,
Prkag1, Prkag2, Prkag3, Prkar1a, Prkar1b, Prkar2a, Prkar2b, Prkca, Prkcb, Prkcd, Prkce, Prkcg, Prkch, Prkci, Prkcq, Prkcsh, Prkcz, Prkd2, Prkd3, Prkdc, Prkg1, Prkg2, Prkn, Prkra, Prkrip1,
Prkx, Prlr, Prmt2, Prmt3, Prmt5, Prmt6, Prmt7, Prmt9, Prn, Prnd, Prnp, Prob1, Proc, Proca1, Procr, Prodh, Prodh2, Prok2, Prokr1, Prop1, Prorp, Prorsd1, Pros1, Proser1, Proser2,
Proser3, Prox1, Proz, Prpf18, Prpf19, Prpf3, Prpf31, Prpf38a, Prpf38b, Prpf39, Prpf4, Prpf40a, Prpf40b, Prpf4b, Prpf6, Prpf8, Prph2, Prps1, Prps1l3, Prps2, Prpsap1, Prpsap2, Prr11, Prr12, Prr13,
Prr14, Prr14l, Prr15, Prr29, Prr3, Prr5l, Prr7, Prrc1, Prrc2a, Prrc2b, Prrc2c, Prrg1, Prrg2, Prrg4, Prrt1, Prrt1b, Prrt4, Prrx1, Prss16, Prss2, Prss27, Prss32, Prss36, Prss41, Prss43,
Prss46, Prss50, Prtn3, Prune1, Prune2, Prx, Prxl2a, Prxl2b, Prxl2c, Psap, Psat1, Psd3, Psd4, Psen1, Psen2, Psenen, Psg16, Psip1, Pskh1, Psma1, Psma2, Psma3, Psma4, Psma5, Psma6,
Psma7, Psmb1, Psmb10, Psmb2, Psmb3, Psmb4, Psmb5, Psmb6, Psmb7, Psmb8, Psmb9, Psmc1, Psmc2, Psmc3, Psmc3ip, Psmc4, Psmc5, Psmc6, Psmd1, Psmd10, Psmd11, Psmd12, Psmd13, Psmd14, Psmd2,
Psmd3, Psmd4, Psmd5, Psmd6, Psmd7, Psmd8, Psmd9, Psme1, Psme2, Psme3, Psme3ip1, Psme4, Psmf1, Psmg1, Psmg2, Psmg3, Psmg4, Psors1c2, Pspc1, Psph, Psrc1, Pstk, Pstpip1, Pstpip2, Ptafr,
Ptbp1, Ptbp2, Ptbp3, Ptcd1, Ptcd2, Ptcd3, Ptch1, Ptch2, Ptchd1, Ptchd1as, Ptdss1, Ptdss2, Pten, Pter, Ptf1a, Ptger1, Ptger2, Ptger4, Ptges, Ptges2, Ptges3, Ptges3l, Ptgfr, Ptgfrn, Ptgir,
Ptgr1, Ptgr2, Ptgr3, Ptgs1, Ptgs2, Ptk2, Ptk2b, Ptk7, Ptma, Ptms, Ptov1, Ptp4a1, Ptp4a2, Ptp4a3, Ptpa, Ptpdc1, Ptpn1, Ptpn11, Ptpn12, Ptpn13, Ptpn18, Ptpn2, Ptpn21, Ptpn22, Ptpn23,
Ptpn3, Ptpn4, Ptpn5, Ptpn6, Ptpn7, Ptpn9, Ptpra, Ptprc, Ptprd, Ptpre, Ptprg, Ptprh, Ptprj, Ptprk, Ptprm, Ptprn, Ptpro, Ptprr, Ptprs, Ptpru, Ptrh1, Ptrh2, Ptrhd1, Pts, Pttg1,
Pttg1ip, Ptx3, Ptx4, Pudp, Puf60, Pum1, Pum2, Pum3, Pura, Purb, Purg, Pus1, Pus10, Pus3, Pus7, Pus7l, Pusl1, Pvalb, Pvr, Pwp1, Pwp2, Pwwp2a, Pwwp2b, Pwwp3a, Pxdc1,
Pxk, Pxmp2, Pxmp4, Pxn, Pxylp1, Pycard, Pycr1, Pycr2, Pycr3, Pygb, Pygl, Pygm, Pygo2, Pym1, Pyroxd1, Pyroxd2, Pyurf, Pzp2, Qars1, Qdpr, Qki, Qng1, Qpct, Qpctl, Qprt,
Qrich1, Qrsl1, Qser1, Qsox1, Qsox2, Qtgal, Qtman, Qtrt1, Qtrt2, R3hcc1, R3hcc1l, R3hdm1, R3hdm2, R3hdm4, Rab10, Rab11a, Rab11b, Rab11fip1, Rab11fip2, Rab11fip3, Rab11fip4, Rab11fip5, Rab12, Rab13, Rab14,
Rab15, Rab17, Rab18, Rab19, Rab1a, Rab1b, Rab20, Rab21, Rab22a, Rab23, Rab24, Rab26, Rab27a, Rab28, Rab29, Rab2a, Rab2b, Rab30, Rab31, Rab32, Rab33b, Rab34, Rab35, Rab36, Rab37,
Rab38, Rab39a, Rab39b, Rab3a, Rab3c, Rab3d, Rab3gap1, Rab3gap2, Rab3il1, Rab3ip, Rab40b, Rab40c, Rab42, Rab43, Rab44, Rab4a, Rab4b, Rab5a, Rab5b, Rab5c, Rab5if, Rab6a, Rab6b, Rab7, Rab7b,
Rab8a, Rab8b, Rab9, Rabac1, Rabep1, Rabep2, Rabepk, Rabgap1, Rabgap1l, Rabgef1, Rabggta, Rabggtb, Rabif, Rabl2, Rabl3, Rabl6, Rac1, Rac2, Rac3, Racgap1, Rack1, Rad1, Rad17, Rad18, Rad21,
Rad23a, Rad23b, Rad50, Rad51, Rad51ap1, Rad51b, Rad51c, Rad51d, Rad52, Rad54b, Rad54l, Rad54l2, Rad9a, Rad9b, Radil, Radx, Rae1, Raet1d, Raet1e, Raf1, Rai1, Rai14, Rala, Ralb, Ralbp1,
Ralgapa1, Ralgapa2, Ralgapb, Ralgds, Ralgps1, Ralgps2, Raly, Ramac, Ramacl, Ramp1, Ramp2, Ran, Ranbp1, Ranbp10, Ranbp17, Ranbp2, Ranbp3, Ranbp3l, Ranbp6, Ranbp9, Rangap1, Rangrf, Rap1a, Rap1b, Rap1gap,
Rap1gds1, Rap2a, Rap2b, Rap2c, Rapgef1, Rapgef2, Rapgef3, Rapgef4, Rapgef5, Rapgef6, Rapgefl1, Raph1, Rapsn, Rara, Rarb, Rarg, Rarres1, Rarres2, Rars1, Rars2, Rasa1, Rasa2, Rasa3, Rasa4, Rasal1,
Rasal2, Rasal3, Rasd1, Rasd2, Rasef, Rasgef1a, Rasgrf1, Rasgrf2, Rasgrp1, Rasgrp2, Rasgrp3, Rasgrp4, Rasl10a, Rasl10b, Rasl11a, Rasl11b, Rasl2-9, Rassf1, Rassf2, Rassf3, Rassf4, Rassf5, Rassf6, Rassf7, Rassf8,
Raver1, Raver2, Rb1, Rb1cc1, Rbak, Rbbp4, Rbbp5, Rbbp6, Rbbp7, Rbbp8, Rbbp9, Rbck1, Rbfa, Rbfox2, Rbfox3, Rbis, Rbks, Rbl1, Rbl2, Rbm10, Rbm11, Rbm12, Rbm12b1, Rbm12b2, Rbm14,
Rbm15, Rbm15b, Rbm17, Rbm18, Rbm19, Rbm20, Rbm22, Rbm25, Rbm26, Rbm27, Rbm28, Rbm3, Rbm33, Rbm34, Rbm38, Rbm39, Rbm4, Rbm41, Rbm42, Rbm43, Rbm45, Rbm47, Rbm48, Rbm4b, Rbm5,
Rbm6, Rbm7, Rbm8a, Rbms1, Rbms2, Rbms3, Rbmx, Rbmx2, Rbmxl1, Rbmxl2, Rbp4, Rbp7, Rbpj, Rbpjl, Rbpms, Rbpms2, Rbsn, Rbx1, Rc3h1, Rc3h2, Rcan1, Rcan2, Rcan3, Rcbtb1, Rcbtb2,
Rcc1, Rcc1l, Rcc2, Rccd1, Rce1, Rchy1, Rcl1, Rcn1, Rcn2, Rcor1, Rcor2, Rcor3, Rcsd1, Rdh1, Rdh10, Rdh11, Rdh12, Rdh13, Rdh14, Rdh16f1, Rdh16f2, Rdh5, Rdh7, Rdh9, Rdm1,
Rdx, Rec114, Recql, Recql4, Recql5, Reep3, Reep4, Reep5, Reep6, Reg3b, Rela, Relb, Relch, Rell1, Rell2, Relt, Rem2, Renbp, Repin1, Reps1, Reps2, Rer1, Rere, Rerg, Resf1,
Rest, Retn, Retnla, Retreg1, Retreg2, Retreg3, Retsat, Rev1, Rev3l, Rex1bd, Rexo1, Rexo2, Rexo4, Rexo5, Rfc1, Rfc2, Rfc3, Rfc4, Rfc5, Rfesd, Rffl, Rfk, Rflnb, Rfng, Rft1,
Rftn1, Rftn2, Rfwd3, Rfx1, Rfx2, Rfx3, Rfx4, Rfx5, Rfx7, Rfxank, Rfxap, Rgcc, Rgl1, Rgl2, Rgl3, Rgmb, Rgn, Rgp1, Rgs1, Rgs10, Rgs12, Rgs14, Rgs16, Rgs18, Rgs19,
Rgs2, Rgs20, Rgs22, Rgs3, Rgs7bp, Rgs8, Rgs9, Rgs9bp, Rgsl1, Rhbdd1, Rhbdd2, Rhbdd3, Rhbdf2, Rhbdl3, Rhbg, Rhcg, Rhd, Rheb, Rhebl1, Rhno1, Rhoa, Rhob, Rhobtb1, Rhobtb2, Rhoc,
Rhod, Rhof, Rhog, Rhoh, Rhoj, Rhoq, Rhot1, Rhot2, Rhou, Rhov, Rhpn1, Rhpn2, Ribc1, Ric1, Ric8a, Ric8b, Rictor, Rida, Rif1, Rigi, Rilp, Rilpl1, Rilpl2, Rimkla, Rims3,
Rin1, Rin2, Rin3, Ring1, Rinl, Rint1, Riok1, Riok2, Riok3, Riox1, Riox2, Ripk1, Ripk2, Ripk3, Ripor1, Ripor2, Ripor3, Ripply1, Ripply3, Rit1, Rita1, Rlbp1, Rlf, Rlim, Rmc1,
Rmdn1, Rmdn2, Rmdn3, Rmi1, Rmi2, Rmnd1, Rmnd5a, Rmnd5b, Rmp64, Rnase10, Rnase12, Rnase2a, Rnase2b, Rnase4, Rnase6, Rnaseh1, Rnaseh2a, Rnaseh2b, Rnaseh2c, Rnasek, Rnasel, Rnaset2a, Rnaset2b, Rnd1, Rnd2,
Rnd3, Rnf10, Rnf103, Rnf11, Rnf111, Rnf113a1, Rnf113a2, Rnf114, Rnf115, Rnf121, Rnf122, Rnf123, Rnf126, Rnf128, Rnf13, Rnf130, Rnf135, Rnf138, Rnf139, Rnf14, Rnf141, Rnf144a, Rnf144b, Rnf145, Rnf146,
Rnf149, Rnf150, Rnf152, Rnf157, Rnf166, Rnf167, Rnf168, Rnf169, Rnf170, Rnf181, Rnf182, Rnf183, Rnf185, Rnf187, Rnf19a, Rnf19b, Rnf2, Rnf20, Rnf207, Rnf208, Rnf212, Rnf213, Rnf214, Rnf215, Rnf216,
Rnf217, Rnf220, Rnf227, Rnf24, Rnf25, Rnf26, Rnf31, Rnf32, Rnf34, Rnf38, Rnf39, Rnf4, Rnf40, Rnf41, Rnf43, Rnf44, Rnf5, Rnf6, Rnf7, Rnf8, Rnft1, Rnft2, Rngtt, Rnh1, Rnls,
Rnmt, Rnpc3, Rnpep, Rnpepl1, Rnps1, Ro60, Robo1, Robo2, Robo3, Rock1, Rock2, Rogdi, Rom1, Romo1, Ropn1l, Ror2, Rora, Rorc, Rp2, Rp9, Rpa1, Rpa3, Rpain, Rpap1, Rpap2,
Rpap3, Rpe, Rpf1, Rpf2, Rpgr, Rpgrip1, Rpgrip1l, Rph3a, Rph3al, Rpia, Rpl10, Rpl10a, Rpl10l, Rpl11, Rpl12, Rpl13, Rpl13a, Rpl14, Rpl15, Rpl17, Rpl18, Rpl18a, Rpl19, Rpl21, Rpl22,
Rpl22l1, Rpl23, Rpl23a, Rpl24, Rpl26, Rpl27, Rpl27a, Rpl28, Rpl29, Rpl3, Rpl30, Rpl31, Rpl32, Rpl34, Rpl35, Rpl35a, Rpl36, Rpl36a, Rpl36a-ps1, Rpl37, Rpl37a, Rpl38, Rpl39, Rpl4, Rpl41,
Rpl5, Rpl6, Rpl7, Rpl7a, Rpl7l1, Rpl8, Rpl9, Rpl9-ps1, Rplp0, Rplp1, Rplp2, Rpn1, Rpn2, Rpp14, Rpp21, Rpp25, Rpp25l, Rpp30, Rpp38, Rpp40, Rprd1a, Rprd1b, Rprd2, Rprml, Rps10,
Rps11, Rps12, Rps13, Rps14, Rps15, Rps15a, Rps16, Rps17, Rps18, Rps19, Rps19bp1, Rps2, Rps20, Rps21, Rps23, Rps24, Rps25, Rps26, Rps27, Rps27a, Rps27l, Rps28, Rps29, Rps3, Rps3a1,
Rps4x, Rps5, Rps6, Rps6ka1, Rps6ka2, Rps6ka3, Rps6ka4, Rps6ka5, Rps6kb1, Rps6kb2, Rps6kc1, Rps7, Rps8, Rps9, Rpsa, Rptor, Rpusd1, Rpusd2, Rpusd3, Rpusd4, Rrad, Rraga, Rragb, Rragc, Rragd,
Rras, Rras2, Rrbp1, Rreb1, Rrm1, Rrm2, Rrm2b, Rrn3, Rrp1, Rrp12, Rrp15, Rrp1b, Rrp36, Rrp7a, Rrp8, Rrp9, Rrs1, Rsad1, Rsad2, Rsbn1, Rsbn1l, Rsf1, Rsl1, Rsl1d1, Rsl24d1,
Rsph1, Rsph3a, Rsph3b, Rsph6a, Rsph9, Rspry1, Rsrc1, Rsrc2, Rsrp1, Rsu1, Rtbdn, Rtca, Rtcb, Rtel1, Rtf1, Rtf2, Rtkn, Rtkn2, Rtl5, Rtl6, Rtl8b, Rtn2, Rtn3, Rtn4, Rtn4ip1,
Rtn4r, Rtn4rl1, Rtn4rl2, Rtp4, Rtraf, Rttn, Rubcn, Rubcnl, Rufy1, Rufy2, Rufy3, Rufy4, Rundc1, Rundc3a, Rundc3b, Runx2, Runx3, Rusc1, Rusc2, Rusf1, Ruvbl1, Ruvbl2, Rwdd1, Rwdd2a, Rwdd2b,
Rwdd3, Rwdd4a, Rxfp1, Rxra, Rxrb, Rxrg, Rxylt1, Rybp, Ryk, S100a1, S100a10, S100a11, S100a13, S100a16, S100a2, S100a3, S100a4, S100a5, S100a6, S100a8, S100pbp, S1pr1, S1pr2, S1pr3, S1pr5,
Saa1, Saa2, Saa3, Saa4, Saal1, Sac3d1, Sack1a, Sack1d, Sack1f, Sack1g, Sack1h, Sacm1l, Sacs, Sae1, Safb, Safb2, Sag, Sall2, Samd1, Samd10, Samd11, Samd12, Samd13, Samd14, Samd15,
Samd4, Samd8, Samd9l, Samhd1, Samm50, Samsn1, Samtor, Sanbr, Sap30, Sap30bp, Sap30l, Sapcd2, Sar1a, Sar1b, Saraf, Sardh, Sarm1, Sarnp, Sars1, Sars2, Sart1, Sart3, Sash1, Sash3, Sass6,
Sat1, Sat2, Satb1, Satb2, Satl1, Sav1, Saxo2, Saxo5, Saxo6, Saysd1, Sbds, Sbf1, Sbf2, Sbk1, Sbk2, Sbk3, Sbno1, Sbno2, Sbsn, Sc5d, Scaf1, Scaf11, Scaf4, Scaf8, Scai,
Scamp1, Scamp2, Scamp3, Scamp4, Scamp5, Scand1, Scap, Scaper, Scara3, Scarb1, Scarb2, Scarf1, Scarf2, Sccpdh, Scd1, Scd4, Scel, Scfd1, Scfd2, Scg5, Scgb1a1, Scgb1c1, Scgn, Schip1, Scimp,
Scin, Sclt1, Scly, Scmh1, Scml2, Scml4, Scn1a, Scn1b, Scn2a, Scn2b, Scn3a, Scn4a, Scn5a, Scn8a, Scnm1, Scnn1g, Sco1, Sco2, Scoc, Scp2, Scpep1, Scrib, Scrn2, Scrn3, Scrt1,
Scrt2, Scube1, Scyl1, Scyl2, Scyl3, Sdad1, Sdc1, Sdc2, Sdc3, Sdc4, Sdcbp, Sdcbp2, Sdccag8, Sde2, Sdf2, Sdf2l1, Sdf4, Sdha, Sdhaf1, Sdhaf2, Sdhaf3, Sdhaf4, Sdhb, Sdhc, Sdhd,
Sdk1, Sdk2, Sdr16c5, Sdr39u1, Sdr42e1, Sdr9c7, Sds, Sdsl, Sebox, Sec11a, Sec11c, Sec13, Sec14l1, Sec14l2, Sec14l4, Sec16a, Sec16b, Sec22a, Sec22b, Sec22c, Sec23a, Sec23b, Sec23ip, Sec24a, Sec24b,
Sec24c, Sec24d, Sec31a, Sec61a1, Sec61a2, Sec61b, Sec61g, Sec62, Sec63, Secisbp2, Secisbp2l, Sectm1b, Seh1l, Sel1l, Sele, Selenbp1, Selenbp2, Selenof, Selenoh, Selenoi, Selenok, Selenom, Selenon, Selenoo, Selenop,
Selenos, Selenot, Selenow, Sell, Selp, Selplg, Sem1, Sema3a, Sema3b, Sema3c, Sema3f, Sema3g, Sema4a, Sema4b, Sema4c, Sema4d, Sema4f, Sema6a, Sema6b, Sema6c, Sema6d, Sema7a, Senp1, Senp2, Senp3,
Senp5, Senp6, Senp7, Senp8, Sephs1, Sephs2, Sepsecs, Septin1, Septin10, Septin11, Septin12, Septin2, Septin3, Septin4, Septin5, Septin6, Septin7, Septin8, Septin9, Serac1, Serbp1, Serf1, Serf2, Sergef, Serhl,
Serinc1, Serinc3, Serinc4, Serinc5, Serp1, Serpina10, Serpina11, Serpina1b, Serpina1c, Serpina1d, Serpina3a, Serpina3f, Serpina3g, Serpina3i, Serpina3k, Serpina3m, Serpina3n, Serpina5, Serpina6, Serpinb10, Serpinb12, Serpinb1a, Serpinb1b, Serpinb2, Serpinb5,
Serpinb6a, Serpinb6b, Serpinb7, Serpinb8, Serpinb9, Serpinb9b, Serpinb9c, Serpinc1, Serpine1, Serpine2, Serpinf1, Serpinf2, Serping1, Serpinh1, Serpini1, Sertad1, Sertad2, Sertad3, Sesn1, Sesn2, Sesn3, Sestd1, Set, Setbp1, Setd1a
